# actomyosin contractile ring

Organism: Macaca mulatta
Source: Gene Ontology annotations
Aspect: cellular component
Evidence codes: IBA biological aspect of ancestor; IEA electronic annotation

A cytoskeletal structure composed of actin filaments and myosin that forms beneath the plasma membrane of many cells, including animal cells and yeast cells, in a plane perpendicular to the axis of the spindle, i.e. the cell division plane. In animal cells, the contractile ring is located at the cleavage furrow. In budding fungal cells, e.g. mitotic S. cerevisiae cells, the contractile ring forms at the mother-bud neck before mitosis.

Genes annotated directly (4):
- ANLN (anillin, actin binding protein): is active in, IBA | located in, IEA
- MAEA (macrophage erythroblast attacher, E3 ubiquitin ligase): located in, IEA
- MYH9 (myosin heavy chain 9): located in, IEA
- RTKN (rhotekin): is active in, IBA

Identifier: GO:0005826
Synonyms: CAR; contractile actomyosin ring
Parent terms: is a contractile ring; part of cortical actin cytoskeleton; part of cell division site
